Organism: Saccharomyces cerevisiae S288C
Source: Saccharomyces Genome Database phenotype annotations

Genes whose perturbation gives this phenotype (1):
- CHS2 (chitin synthase CHS2): null, classical genetics PMID:2968606

Phenotype: septum formation: decreased
Formation of a septum between dividing cells.
